# positive regulation of vesicle fusion

Organism: Homo sapiens
Source: Harmonizome dataset GO Biological Process Annotations 2025
Set type: biological process
Association: gene-biological process associations from curated gene annotations
Measurement: association by literature curation

Any process that activates or increases the frequency, rate or extent of vesicle fusion. (Gene Ontology, GO_0031340)

Genes (9):
ANXA2 ZNRF2 ANXA1 SYT3 DOC2B SNCA ZNRF1 C2CD5 SYT9

Link: http://amigo.geneontology.org/amigo/term/GO:0031340
